# magnocellular preoptic nucleus

Organism: Danio rerio
Source: ZFIN single-gene phenotypes, by affected structure or process
Aspect: zebrafish anatomy

Diencephalic nucleus that is dorsal to the caudal parvocellular preoptic nucleus. From Neuroanatomy of the Zebrafish Brain.

Genes whose perturbation gives this phenotype (1):
- ednraa (endothelin receptor type Aa): (cell body increased size) ednraa<tj262/tj262> (AB) ZDB-PUB-190301-5; (axon increased thickness) ednraa<tj262/tj262> (AB) ZDB-PUB-190301-5

Identifier: ZFA:0000248
Synonyms: magnocellular preoptic nuclei
Parent terms: is a diencephalic nucleus; part of preoptic area
